microRNA set: male meiosis I (GO:0007141)
Species: Rattus norvegicus
Database: miEAA, GO Annotations indirect mature

microRNAs (1):
- rno-miR-378a-3p
